Organism: Homo sapiens
Source: Enrichr library Rummagene transcription factors
Set type: gene sets mined from supplementary tables of open-access papers
Resource: https://rummagene.com/

Genes (11):
- NR5A2 (nuclear receptor subfamily 5 group A member 2)
- NID2 (nidogen 2)
- PTGIS (prostaglandin I2 synthase)
- MPZL2 (myelin protein zero like 2)
- ITGB6 (integrin subunit beta 6)
- CLDN7 (claudin 7)
- CD44 (CD44 molecule (IN blood group))
- AXIN2 (axin 2)
- SGK2 (serum/glucocorticoid regulated kinase 2)
- HNF4A (hepatocyte nuclear factor 4 alpha)
- FN1 (fibronectin 1)

Gene set: PMC7730811-13148 2020 983 MOESM1 ESM.xlsx-Table S13B HNF1B Targets Genes-Unnamed 1 HNF1B
Study: PMC7730811
